microRNA set: PANK3
Species: Homo sapiens
Database: miEAA, NPInter mature

microRNAs (67):
hsa-miR-100-5p hsa-miR-101-3p hsa-miR-106a-3p hsa-miR-106b-3p hsa-miR-1226-3p hsa-miR-1236-3p hsa-miR-1276 hsa-miR-1278 hsa-miR-128-3p hsa-miR-130a-3p hsa-miR-138-2-3p hsa-miR-141-3p hsa-miR-144-3p hsa-miR-149-3p hsa-miR-151a-3p hsa-miR-155-3p hsa-miR-15b-5p hsa-miR-16-1-3p hsa-miR-181a-3p hsa-miR-181c-3p hsa-miR-181d-5p hsa-miR-182-3p hsa-miR-202-3p hsa-miR-2052 hsa-miR-2116-3p
hsa-miR-217-5p hsa-miR-22-3p hsa-miR-221-3p hsa-miR-222-3p hsa-miR-30a-3p hsa-miR-30d-3p hsa-miR-30e-3p hsa-miR-3120-3p hsa-miR-3125 hsa-miR-3130-3p hsa-miR-3143 hsa-miR-3163 hsa-miR-3183 hsa-miR-335-3p hsa-miR-338-3p hsa-miR-371a-3p hsa-miR-376c-3p hsa-miR-384 hsa-miR-409-3p hsa-miR-4268 hsa-miR-4276 hsa-miR-4317 hsa-miR-466 hsa-miR-493-3p hsa-miR-495-3p
hsa-miR-497-3p hsa-miR-500a-3p hsa-miR-508-3p hsa-miR-512-3p hsa-miR-542-3p hsa-miR-545-3p hsa-miR-622 hsa-miR-668-3p hsa-miR-6807-3p hsa-miR-7-1-3p hsa-miR-7-2-3p hsa-miR-759 hsa-miR-877-3p hsa-miR-885-3p hsa-miR-888-3p hsa-miR-892c-3p hsa-miR-93-3p
